# tip60

Organism: Homo sapiens
Source: Harmonizome dataset GeneRIF Biological Term Annotations
Set type: biological term
Association: gene-biological term associations from literature-supported statements describing functions of genes
Measurement: association by literature curation

Genes (62):
ABL1, APBB1, APP, AR, ATF2, ATM, ATR, AXIN1, BRCA1, BRD7, CCNB1, CDKN1A, CDKN2A, CEBPA, CHEK2, CLOCK, E2F1, EOMES, EP400, ERCC1, ESR2, ETV6, FANCD2, GSK3A, GSK3B,
H2AX, H2AZ1, HAT1, HDAC1, HDAC3, ING5, KAT5, KAT8, LRP1, MAPK14, MAPKAPK5, MDM2, MRE11, MYB, MYC, NCOR1, NFKB1, PDCD5, PIAS4, PLAGL2, PLK1, PML, PPARG, RELA, SIRT1,
SMARCA4, STAT3, STMN1, TP53, TP73, TRIM24, TRIM29, TRRAP, UHRF1, ULK1, USP7, ZBTB7B
